Organism: Mus musculus
Source: Enrichr library ESCAPE
Set type: gene sets from embryonic stem cell studies: binding targets, perturbation responses, interactions and screen hits
Resource: http://www.maayanlab.net/ESCAPE/

Genes (2171):
0610025P10RIK, 1110038F14Rik, 1110059G10Rik, 1600012H06Rik, 1700018B08Rik, 1700037C18Rik, 1700088E04Rik, 1700123O20Rik, 1810009A15Rik, 2210016L21Rik, 2310011J03Rik, 2310022A10Rik, 2310033P09Rik, 2310057M21Rik, 2510039O18Rik, 2810408M09RIK, 3110001I22RIK, 3110040N11Rik, 40246, 40431, 4930453N24Rik, 4933430I17Rik, 5730455P16Rik, 6330549D23Rik, 6430571L13Rik,
9530068E07Rik, 9930012K11Rik, AA408296, Aaas, Aar2, Aars2, Aarsd1, Aasdh, Abcb8, Abce1, Abcf3, Abhd13, Abraxas2, Abt1, Abtb1, Acad11, Acad9, Acbd6, Acin1, Aco2, Acp2, Acsf3, Actl6a, Actn1, Actr6,
Adam23, Adar, Adat1, Adat2, Adat3, Adhfe1, Afap1l1, Afg3l1, Agbl5, Aggf1, Agrp, Ahcyl1, Ahsa1, AI413782, AI597479, AI662250, AI931714, Aif1l, Aifm3, Aimp1, Aip, Airim, Aldh3b1, Aldh6a1, Aldh7a1,
Alg1, Alg11, Alg3, Alg8, Alkbh1, Alkbh3, Alox12, Amdhd2, Anapc10, Anapc2, Anapc5, Angel2, Ankfy1, Ankib1, Ankle2, Ankra2, Ankrd11, Ankrd13c, Ankrd42, Ankrd49, Ankrd54, Anks1, Ankzf1, Ano6, Antkmt,
Ap1g1, Ap1m1, Ap2b1, Ap3s1, Ap3s2, Ap4e1, Ap5m1, Ap5z1, Apbb3, Apc2, Apmap, Apoa5, Aptx, Araf, Arel1, Arfgap1, Arfgap2, Arfgef2, Arfrp1, Arhgef7, Arid3c, Arl1, Arl6ip4, Arl6ip6, Arl8b,
Armc1, Armc8, Armc9, Arpc3, Arpc4, Arpc5l, Arsk, Arv1, Asb15, Asb3, Asb6, Atad3a, Atad5, Atf2, Atf6, Atf6b, Atg101, Atg12, Atg13, Atg14, Atg16l1, Atg2b, Atg4b, Atg5, Atg7,
Atg9a, Atosb, Atp13a1, Atp5f1c, Atp5f1d, Atp5if1, Atp5me, Atp5mf, Atp5mk, Atp5pd, Atp6v0a1, Atp6v0b, Atp6v0c, Atp6v0d1, Atp6v1c1, Atp6v1d, Atp6v1g2, Atp6v1h, Atp7b, Atpaf2, Atraid, Atrip, Rad54l, AU019823, AU022870,
Auh, Aup1, Aurka, Aurkaip1, AW549877, B3galt6, B3GNT1, B4galt7, B9d1, Babam1, Bacc1, Bag1, Bag5, Bag6, Banp, BAT4, Bbof1, Bbs1, Bbs2, BC003266, BC003331, BC003885, BC004004, BC005624, BC019943,
BC023814, BC023882, BC024814, BC026590, BC031181, BC031781, BC046331, BC049715, BC050777, BC056474, BC066107, BC067068, Bcas3, Bccip, Bckdha, Bcs1l, Bdp1, Becn1, Bfar, Birc2, Blcap, Blmh, Bloc1s1, Bloc1s4, Bloc1s6,
Bms1, Bnip1, Bod1, Bod1l, Bola2, Bpifc, Brca2, Brd8, Brf2, Brix1, Brms1, Brpf1, Brwd1, Btbd19, Btbd9, Bud13, Bud23, Bud31, Bysl, C1d, C1qbp, C230096C10RIK, C78339, C87436, C8g,
C9orf72, Caap1, Cabin1, Cables2, Cacna1a, Cacna1d, Cactin, Cacybp, Calr, Caml, Camta2, Cant1, Capn10, Caprin1, Capza1, Cpb2, Casp2, Cbarp, Cbll1, Cbr4, Ccdc106, Ccdc124, Ccdc142, Ccdc163, Ccdc17,
Ccdc174, Ccdc28b, Ccdc43, Ccdc57, Ccdc59, Ccdc86, Ccnc, Ccnk, Ccnt1, Cct4, Cct6a, Cct6b, Cct8, Cd81, Cdadc1, Cdc123, Cdc16, Cdc23, Cdc37, Cdc45, Cdc50a, Cdca2, Cdca5, Cdca8, Cdipt,
Cdk10, Cdk11b, Cdk5rap1, Cdk5rap2, Cdk7, Cdkal1, Cdnf, Cebpz, Cenpk, Cenpl, Cenpn, Cenpp, Cenpt, Cenpw, Cep295, Cep63, Cep83, Cep89, Cep95, Cfap119, Cfap298, Cfap52, Cfap61, Cfap68, Cfdp1,
Champ1, Chchd1, Chchd2, Chchd5, Chd4, Chd9, Chic1, Chmp1b, Chmp5, Chmp6, Chmp7, Chpf2, Chrng, Chuk, Ciao1, Ciao2b, Ciao3, Ciapin1, Cinp, Cirbp, Cirsr, Cks2, Clasp1, Clasp2, Clcc1,
Clcn3, Clcn7, Clns1a, Clptm1, Clptm1l, Cltb, Cmc2, Cmss1, Cmtr1, Cnbd2, Cnot1, Cnot11, Cnpy4, Cntd1, Coa3, Coa6, Coa8, Coasy, Cog2, Cog4, Cog7, Cog8, Commd2, Commd4, Commd5,
Commd6, Commd9, Copb2, Cope, Copg1, Cops2, Cops5, Cops6, Cops7a, Cops7b, Cops8, Copz1, Coq2, Coq4, Coq5, Coq6, Coq9, Cox10, Cox14, Cox15, Cox16, Cox17, Cox18, Cox19, Cox4i1,
Cox5b, Cox6b1, Cox6c, Cox7a2, Cox7a2l, Cox8a, Cpne9, Cpped1, Cpsf1, Cpsf3, Crbn, Cript, Crnkl1, Cryz, Csde1, Csnk2b, Cspp1, Cstf1, Cstf2t, Ctc1, Ctcf, Ctdnep1, Ctdp1, Ctns, Ctsa,
Ctsd, Ctu2, Cuedc2, Cul4a, Cutc, Cwc15, Cwc25, Cwc27, Cwf19l1, Cwf19l2, Cyb561, Cyb5d2, Ahrr, Czib, D8Ertd738e, Dad1, Dalrd3, Dapk3, Dars2, Dbnl, Dbt, Dcaf1, Dcaf13, Dcaf8, Dcp1a,
Dcph1, Dctn3, Dctn4, Dctn5, Dcun1d5, Ddb1, Ddost, Ddx1, Ddx10, Ddx18, Ddx19a, Ddx19b, Ddx21, Ddx23, Ddx24, Ddx25, Ddx27, Ddx28, Ddx31, Ddx39a, Ddx41, Ddx46, Ddx47, Ddx49, Ddx5,
Ddx51, Ddx52, Ddx55, Ddx56, Dedd2, Dele1, Derl2, Dffb, Dguok, Dhdds, Dhodh, Dhps, Dhx16, Dhx29, Dhx30, Dhx33, Dhx36, Dhx38, Dhx40, Dhx8, Diablo, Dimt1, Dlat, Dmac2, Dmap1,
Dmxl2, Dnaaf10, Dnaaf19, Dnaaf5, Dnaja3, Dnajb11, Dnajb6, Dnajc11, Dnajc14, Dnajc19, Dnajc2, Dnajc24, Dnajc30, Dnajc7, Dnajc8, Dnali1, Dnase1l1, Dnttip1, Dnttip2, Dohh, Dolk, Dolpp1, Dph1, Dph2, Dph3,
Dph5, Dph7, Dpm1, Dpm2, Dpp3, Dpp7, Dpp8, Dpp9, Dpy19l4, Drg2, Dtx1, Dtymk, Dus1l, Dus2, Dvl2, Dxo, Dzank1, Eaf1, Eaf2, Eapp, Ears2, Ebi3, Ecd, Ece2, Edc4,
Edrf1, Eef1b2, Eef2, Eefsec, Eeig1, Efcab7, Eftud2, Egln2, Eif2a, Eif2b1, Eif2b2, Eif2b3, Eif2b4, Eif2b5, Eif2d, Eif2s1, Eif2s3x, Eif3c, Eif3d, Eif3f, Eif3g, Eif3h, Eif3i, Eif3k, Eif3l,
Eif3m, Eif4a3, Eif4e2, Eif5, Eif5a, Eif6, Eipr1, Elac2, Elmod2, Elp1, Elp2, Elp3, Elp5, Elp6, Emc3, Emc4, Emc6, Emc7, Emc8, Eme1, Emg1, Emsy, Endov, Eno4, Entr1,
Entrep2, Ep400, Epn1, Eprs1, Eral1, Ercc3, Ercc8, Ergic2, Erlec1, Erlin2, Esf1, Espl1, Ess2, Etfbkmt, Exoc1, Exoc3, Exoc5, Exoc7, Exoc8, Exog, Exosc1, Exosc2, Exosc3, Exosc4, Exosc5,
Exosc7, Exosc9, Eya3, Faap100, Faap24, Faf1, Fahd1, Fahd2a, Fam114a2, Fam149b, Fam161b, Fam162a, Fam174c, Fam204a, Fam216a, Fam32a, Fam89b, Fam98b, Fancd2, Fars2, Farsa, Farsb, Fastk, Fastkd2, Fastkd5,
Fau, Fbxl12, Fbxl12os, Fbxl15, Fbxl18, Fbxl9, Fbxo15, Fbxo45, Fbxw2, Fbxw5, Fbxw8, Fbxw9, Fcf1, Fdx2, Fdxacb1, Fen1, Fibp, Fis1, Fitm2, Fkbp1a, Fkbpl, Fktn, Flad1, Fndc4, Foxk1,
Foxred1, Fpgt, Fra10ac1, Frg1, Fsaf1, Ftsj3, Fubp3, Gabpb1, Gale, Galk2, Galns, Gan, Ganc, Gapdhs, Gar1, Gars1, Gatb, Gatc, Gatd3a, Gba1, Gcn1, Gdf9, Get1, Get3, Get4,
Gfm1, Ghitm, Gid4, Gin1, Gins4, Gk5, Gle1, Glmp, Glo1, Glod4, Glrx5, Gls2, Glyr1, Gm5801, Gmeb2, Gmppb, Gmpr2, Gnal, Gnl2, Gnpat, Gnptg, Golga1, Golga3, Golga7, Gorasp2,
Gosr1, Gosr2, Gpaa1, Gpalpp1, Gpam, Gpatch1, Gpatch3, Gpatch4, Gpbp1l1, Gpd1, Gphr, Gpkow, Gpn1, Gpn3, Gpr107, Gps2, Grin2d, Grn, Grpel1, Grpel2, Grwd1, Gsc2, Gskip, Gtf2f2, Gtf2h1,
Gtf2h2, Gtf2h3, Gtf2h5, Gtf3c2, Gtf3c3, Gtf3c4, Gtf3c5, Gtpbp10, Gtpbp3, Gtpbp4, Gtpbp6, Gtse1, Gucd1, Guf1, Guk1, Gys1, H13, Hacd2, Hagh, Harbi1, Hars1, Hars2, Haus2, Hdac10, Hdgfl2,
Heatr1, Heatr6, Helq, Hemk1, Herc4, Hexa, Hgs, Hif1an, Higd2a, Hint2, Hint3, Hmgcl, Hmgxb3, Hmmr, Hnrnpul2, Hook2, Hp1bp3, Hps4, Hps5, Hsd17b1, Hspa14, Hspa4, Hspa5, Htra2, Htt,
Hus1, Hycc2, Hypk, Idh3b, Idh3g, Ift172, Ift20, Ift38, Ift52, Ift56, Ift88, Igbp1, Igflr1, Ighmbp2, Ik, Immt, Imp4, Impdh2, Ing4, Ing5, Ino80b, Inpp5b, Inpp5k, Ints1, Ints14,
Ints2, Ints3, Ints4, Ints5, Ip6k1, Ipo11, Ipo8, Ipo9, Iqcb1, Iqcc, Iscu, Isg20l2, Isy1, Itfg2, Itgb1bp1, Itgb3bp, Jarid2, Jmjd4, Jmjd8, Jrk, Jund, Kank3, Kars1, Kat5, Kat8,
Katnb1, Kbtbd4, Kctd10, Kctd2, Kctd3, Kctd5, Kctd9, Kdm4d, Kdm8, Kif15, Kif20a, Kif22, Kif2c, Kif3b, Kif9, Kifbp, Kin, Klc4, Klhdc4, Klhl12, Klhl17, Klhl18, Klhl20, Kptn, Krit1,
Krr1, Kti12, L3mbtl2, Lamb2, Lamp1, Lamtor1, Lamtor5, Lars2, Las1l, Ldah, Dld, Leng8, Lias, Lig4, Lin52, Lin7c, Llph, Lman1, Lman2, Lmbr1, Lmf2, LOC100039355, LOC236604, Lonp1, Loxl3,
Lrpprc, Lrrc14, Lrrc24, Lrrc28, Lrrc40, Lrrc46, Lrrc47, Lrrc49, Lrrc57, Lrriq3, Lrwd1, Lsg1, Lsm2, Lsm3, Lsm5, Lsm7, Lsm8, Ltn1, LTO1, Luc7l, Lyar, Lyrm2, Lyrm4, Lysmd1, Lzic,
Lztr1, Madcam1, Maf1, Bap1, Magoh, Magohb, Maip1, Man1b1, Man2c1, Manbal, Manf, Map3k11, Map3k12, Map3k7, Map4k1, Mapk1ip1, Mapk8ip3, Mapkapk5, Mars1, Mastl, Mau2, Maz, Mbd3, Mbip, Mbtps1,
Mcee, Mcm3ap, Mcm8, Mcoln1, Mcrip2, Mcrs1, Mcts1, Mcts2, Mdh1b, Mdn1, Mecr, Med1, Med17, Med18, Med20, Med22, Med23, Med24, Med26, Med27, Med28, Med31, Med4, Med6, Med9,
Metap1d, Metap2, Metrn, Mettl14, Mettl15, Mettl16, Mettl17, Mettl2, Mettl5, Mettl6, Mettl9, Mfap1b, Mfap3, Mff, Mfn2, Mfsd1, Mfsd11, Mgst3, Mis12, Mis18a, Mitd1, Mix23, Mknk1, Mkrn2, Mkrn3,
Mlx, Mlycd, Mmaa, Mmab, Mmachc, Mmgt1, Mnat1, Mogs, Morn1, Morn4, Mphosph10, Mpp4, Mpv17, Mpz, Mpzl2, Mpzl3, Mre11a, Mri1, Mrm2, Mrm3, Mrnip, Mroh7, Mrpl1, Mrpl10, Mrpl12,
Mrpl13, Mrpl15, Mrpl16, Mrpl18, Mrpl2, Mrpl20, Mrpl21, Mrpl22, Mrpl27, Mrpl28, Mrpl3, Mrpl30, Mrpl32, Mrpl35, Mrpl37, Mrpl39, Mrpl4, Mrpl41, Mrpl43, Mrpl44, Mrpl45, Mrpl46, Mrpl47, Mrpl48, Mrpl49,
Mrpl52, Mrpl53, Mrpl55, Mrpl58, Mrpl9, Mrps10, Mrps11, Mrps15, Mrps17, Mrps18a, Mrps18b, Mrps18c, Mrps2, Mrps21, Mrps22, Mrps23, Mrps27, Mrps30, Mrps31, Mrps34, Mrps35, Mrps5, Mrps9, Mrrf, Mrto4,
Mst1, Mta2, Mta3, Mtbp, Mtch2, Mterf4, Mtf1, Mtf2, Mtfp1, Mtg1, Mtg2, Mthfsd, Mtif2, Mtmr10, Mtmr14, Mtmr2, Mtmr9, Mto1, Mtor, Mtpap, Mtrex, Mtx1, Mul1, Mvk, Mybbp1a,
Mydgf, Myg1, Myl12a, Myl12b, Myl6, Myl6b, Mynn, Mysm1, Mzt2, Naa15, Naa35, Nacc1, Nagpa, Napa, Napg, Nat10, Nbn, Ncapd3, Ncaph2, Ncbp2, Ndc80, Ndel1, Ndor1, Ndrg4, Ndufa1,
Ndufa10, Ndufa2, Ndufa5, Ndufa7, Ndufa9, Ndufaf1, Ndufaf2, Ndufaf3, Ndufaf5, Ndufaf7, Ndufaf8, Ndufb10, Ndufb3, Ndufb5, Ndufb6, Ndufb8, Ndufb9, Ndufs1, Ndufs2, Ndufs3, Ndufs4, Ndufs6, Ndufs7, Ndufs8, Ndufv1,
Necap2, Nedd8, Nek1, Nek4, Nek9, Nelfb, Nelfe, Nemf, Neurl2, Nfkbil1, Nfs1, Nfx1, Ngrn, Nhlrc4, Nif3l1, Nifk, Nip7, Nipa2, Nipsnap1, Nit1, Nkap, Nkiras2, Nmb, Nme1, Nme3,
Nme6, Nmnat1, Nmt1, Noa1, Noazfp, Nob1, Noc3l, Noc4l, Nol10, Nol11, Nol12, Nol6, Nol7, Nol8, Nol9, Nom1, Nop16, Nop2, Nop53, Nosip, Npc2, Nploc4, Nr1h2, Nras, Nrbf2,
Nsfl1c, Nsl1, Nsmce2, Nsmce3, Nsrp1, Nsun2, Nsun3, Nsun4, Nsun5, Nsun6, Nthl1, Nubp1, Nudcd2, Nudt1, Nudt15, Nudt5, Nuf2, Nufip1, Nup107, Nup133, Nup153, Nup155, Nup160, Nup188, Nup214,
Nup37, Nup42, Nup43, Nup54, Nup85, Nup93, Nutf2, Nvl, Nxf1, Nxt1, Ociad1, Ogfod2, Opa1, Nrp, Orc2, Orc3, Orc5, Orc6, Ormdl2, Os9, Osbpl7, Osbpl8, Osbpl9, Oser1, Ost4,
OTTMUSG00000000426, OTTMUSG00000021609, Otub1, Otud5, Otud6b, Ovca2, Oxnad1, Pabir1, Pacrgl, Pacsin3, Pagr1a, Pak1ip1, Palb2, Parg, Park7, Parp2, Parp3, Parpbp, Pask, Pcid2, Pcna, Pcnp, Pcnx3, Pcp2, Pcsk4,
Pdap1, Pdcd11, Pdcd2, Pdcd2l, Pdcd7, Pde12, Pde4dip, Pdpk1, Pdss1, Pdss2, Pdxdc1, Pef1, Pelp1, Pepd, Pes1, Pex12, Pex13, Pex14, Pex16, Pex19, Pex3, Pex6, Pfdn1, Pfdn2, Pfdn5,
Pfdn6, Pgam5, Pgap3, Pgap6, Pigf, Pggt1b, Pgs1, Phaf1, Phax, Phb2, Phf10, Phf20, Phf23, Phf5a, Phf7, Pick1, Pierce1, Pigb, Pigc, Pigg, Pigk, Pigm, Pigo, Pigq, Pigt,
Pigu, Pigz, Pik3c3, Pik3r2, Pin1, Pinlyp, Pinx1, Pip5k1b, Pisd-ps3, Pitpna, Pitpnm2, Plaa, Pld3, Plekhm3, Plod3, Plvap, Pmf1, Pmm2, Pmpca, Pnldc1, Pno1, Pnpla7, Pnpt1, Poc5, Podxl2,
Pofut2, Poldip2, Pole3, Polh, Poln, Polr1a, Polr1b, Polr1c, Polr1f, Polr1h, Polr1has, Polr2b, Polr2c, Polr2e, Polr2f, Polr2g, Polr2i, Polr2j, Polr2k, Polr3a, Polr3b, Polr3c, Polr3f, Polr3k, Pom121,
Pomp, Pomt1, Pop4, Pop7, Ppan, Pphln1, Ppid, Ppie, Ppig, Ppil3, Ppil4, Ppip5k2, Ppm1g, Ppp1r10, Ppp1r11, Ppp1r1b, Ppp1r37, Ppp1r7, Ppp1r8, Ppp2r2d, Ppp4c, Ppp4r3a, Ppp4r3b, Ppt1, Ppwd1,
Prelid1, Prkacb, Prkg1, Prkrip1, Prmt7, Prodh, Prorsd1, Prpf31, Prpf40a, Prpf6, Prpf8, Prrc2b, Prrg2, Prrt2, Psd, Psenen, Pskh1, Psma1, Psma2, Psma6, Psmb1, Psmb2, Psmb3, Psmb4, Psmb6,
Psmb7, Psmc2, Psmc3, Psmc4, Psmc5, Psmd12, Psmd13, Psmd2, Psmd3, Psmd4, Psmd5, Psmd6, Psmd7, Psmd8, Psmd9, Psme3, Psme3ip1, Psmf1, Psmg1, Psmg3, Psph, Ptcd2, Ptcd3, Ptges3l, Ptpa,
Ptpn11, Ptpn21, Ptpn23, Puf60, Pum3, Pura, Purb, Pus1, Pus10, Pus3, Pwp1, Pwp2, Pygo2, Pyroxd1, Qars1, Qpctl, Rab24, Rab2b, Rab40b, Rab5if, Rabep2, Rabgap1, Rabl6, Rad1, Rad17,
Rad23a, Rad51b, Rad52, Rad54l2, Rad9a, Ranbp1, Ranbp10, Ranbp6, Rap2a, Rars2, Raver1, Rbak, Rbbp5, Rbck1, Rbl2, Rbm15, Rbm17, Rbm18, Rbm19, Rbm22, Rbm28, Rbm3, Rbm34, Rbm42, Rbm48,
Rbm6, Rbm7, Rbm8a, Rbpms, Rbsn, Rbx1, Rcc1l, Rccd1, Rce1, Rchy1, Recql4, Recql5, Renbp, Rer1, Rexo1, Rexo4, Rfc4, Rfwd3, Rgl2, Rictor, Riok1, Riok2, Rmdn3, Rmnd1, Rmnd5b,
Rmp24, Rnaseh1, Rnasek, Rnf113a1, Rnf113a2, Rnf115, Rnf123, Rnf151, Rnf166, Rnf167, Rnf168, Rnf181, Rnf185, Rnf220, Rnf25, Rnf40, Romo1, Rpap1, Rpl14, Rpl18, Rpl18a, Rpl19, Rpl23, Rpl27, Rpl27-ps3,
Rpl3, Rpl4, Rpl9, Rplp0, Rpp14, Rpp30, Rpph1, Rprd1b, Rps16, Rps18, Rps19bp1, Rps2, Rps21, Rps28, Rps5, Rps6, Rps6ka2, Rps6kb1, Rps6kb2, Rps7, Rptor, Rpusd2, Rpusd4, Rrm1, Rrp1,
Rrp12, Rrp15, Rrp1b, Rrp7a, Rrp9, Rrs1, Rsl1d1, Rspry1, Rtcb, Rtel1, Rtf2, Rtraf, Rundc1, Ruvbl1, Ruvbl2, Rwdd2b, Rxrb, Samd10, Samm50, Sap30bp, Sar1a, Sar1b, Saraf, Sarnp, Sart1,
Sart3, Sass6, Sbds, Sbno2, Scai, Scamp4, Scand1, Scfd1, Scfd2, Scnm1, Scrib, Scrn3, Sdad1, Sdf2, Sdf4, Sdhb, Sdhc, Sdhd, Tdh, Sec11a, Sec13, Sec14l2, Sec16a, Sec22b, Sec23b,
Sec23ip, Sec24c, Sec61a1, Sec61g, Secisbp2, Sem1, Senp1, Senp2, Senp3, Senp5, Sepsecs, Serac1, Serhl, Serinc1, Serinc4, Serp1, Setd3, Setd6, Sf3a3, Sf3b3, Sf3b5, Sf3b6, Sfswap, Sft2d1, Sgsm2,
Sh2d3c, Sharpin, Shc1, Shpk, Sike1, Sir2l1, Sirt3, Sirt7, Skap1, Skic2, Skic3, Skic8, Slc10a3, Slc15a4, Rfc1, Dda1, Slc25a11, Slc25a16, Slc25a19, Slc25a26, Slc25a32, Slc25a44, Slc25a53, Slc31a1, Slc33a1,
Slc35a3, Slc35a4, Slc35b1, Slc35e1, Slc35e2, Slc38a7, Slc39a13, Slc39a6, Slc39a7, Slc4a1ap, Rft1, Slc5a6, Slc61a1, Slc71a2, Slc7a6os, Slc9a8, Slirp, Slu7, Slx1b, Slx9, Smarcad1, Smco3, Smcr8, Smg7, Smg8,
Smn1, Smndc1, Smpd4, Smu1, Smyd4, Snap47, Snapc2, Snapc3, Snapc4, Snapc5, Snf8, Snhg10, Snip1, Snora64, Snora68, Snrnp200, Snrnp27, Snrnp40, Snrnp70, Snrpa1, Snrpb2, Snrpc, Snrpd1, Snrpd2, Snrpd3,
Snrpg, Snu13, Snx17, Snx20, Spag7, Spcs2, Spdl1, Spdye4b, Sphk2, Spns1, Spout1, Sppl2a, Sppl2b, Spred2, Sprtn, Spryd4, Sptlc1, Srd5a1, Srek1ip1, Srfbp1, Srp14, Srp19, Srp68, Srp9, Srpra,
Srrd, Srrt, Srsf11, Srsf2, Srsf4, Ss18l1, Ss18l2, Ssbp1, Ssna1, Ssr2, Ssr4, Ssu72, St13, St7l, Stard3, Stk11, Stk11ip, Stk16, Stk36, Stoml2, Stpg3, Stt3a, Stub1, Stx12, Stx16,
Stx18, Stx8, Sugp1, Sumf1, Sumf2, Sumo1, Sumo3, Supt5, Supt6, Supt7l, Supv3l1, Surf1, Surf2, Surf6, Syf2, Syvn1, Taco1, Tada3, Taf1, Taf11, Taf12, Taf1c, Taf2, Taf3, Taf5l,
Taf6, Taf7, Taf8, Taf9, Tapbp, Tarbp2, Tars2, Tas1r1, Tatdn1, Tax1bp3, TAZ, Tbc1d15, Tbc1d19, Tbc1d22a, Tbc1d23, Tbc1d7, Tbc1d9b, Tbcb, Tbccd1, Tbck, Tbl3, Tbp, Tbrg4, Tcf25, Tcf4,
Tchp, Tctn2, Tecpr2, Tedc2, Tefm, Tepsin, Tet2, Tfip11, Tfpt, Tgds, Tgfbrap1, Tgoln1, Tgoln2, Thap1, Thap4, Thap7, Thbs3, Thoc1, Thoc3, Thoc5, Thumpd1, Thumpd3, Timcc, Timm21, Timm22,
Timm23, Timm29, Timm44, Timm50, Timm8b, Timm9, Tkfc, Tm9sf4, Tma16, Tmco1, Tmco6, Tmed10, Tmed2, Tmed4, Tmed9, Tmem101, Tmem126a, Tmem126b, Tmem127, Tmem128, Tmem139, Tmem147, Tmem167b, Tmem168, Tmem179b,
Tmem183a, Tmem186, Tmem198b, Tmem203, Tmem208, Tmem216, Tmem222, Tmem223, Tmem230, Tmem234, Tmem237, Tmem242, Tmem39a, Tmem41b, Tmem69, Tmem87a, Tmub1, Tnfaip1, Tnfsf13, Tnfsfm13, Tnks, Tnpo2, Tnpo3, Tomm22, Tomm5,
Tomm6, Tomm7, Tomm70a, Tomt, Tonsl, Top3a, Top3b, Topbp1, Tor1a, Tor1aip1, Tor2a, Tox4, Tpd52l2, Tpgs1, Tpp1, Tpp2, Tpr, Tprn, Trap1, Trappc10, Trappc12, Trappc2l, Trappc3, Trappc5, Trappc8,
Triap1, Trim11, Trim39, Trim50, Trip4, Trip6, Trir, Trit1, Trmo, Trmt1, Trmt10c, Trmt13, Trmt2a, Trmt44, Trmt5, Trmt6, Trmt61a, Trmu, Trnt1, Trpm5, Trub1, Trub2, Tsc2, Tsfm, Tsg101,
Tsn, Tsnaxip1, Tsr1, Tsr2, Tsr3, Tssc4, Ttc1, Ttc13, Ttc23, Ttc27, Ttc38, Ttc4, Ttc9c, Ttll13, Ttyh1, Tubd1, Tufm, Tut1, Twf1, Twnk, Txn2, Txndc12, Txnl1, Txnl4a, Txnl4b,
Tyw1, Tyw2, Tyw3, Tyw5, U2af1l4, U2af2, U2surp, Uba5, Ubac1, Ubac2, Ube2g2, Ube2j2, Ube2z, Ube3b, Ube4a, Ubfd1, Ubiad1, Ubl5, Ubn1, Ubn2, Ubox5, Ubqln1, Ubr1, Ubxn1, Ubxn2a,
Ufd1, Ufm1, Uggt1, Uhmk1, Unc45a, Upf1, Uqcc1, Uqcr11, Uqcrfs1, Uqcrq, Urb2, Urgcp, Urm1, Uros, Ushbp1, Usp16, Usp19, Usp30, Usp33, Usp38, Usp39, Usp48, Usp8, Uspl1, Utp14a,
Utp15, Uxt, Vac14, Vamp1, Virma, Vkorc1, Vma12, Vma22, Vpreb1a, Vps11, Vps13b, Vps18, Vps25, Vps26b, Vps28, Vps33a, Vps33b, Vps35, Vps35l, Vps41, Vps45, Vps4b, Vps50, Vps51, Vps52,
Vps53, Vps72, Vta1, Vti1a, Wapl, Wars1, Washc2, Washc5, Wbp11, Wdfy3, Wdr11, Wdr13, Wdr18, Wdr24, Wdr27, Wdr36, Wdr4, Wdr45, Wdr45b, Wdr46, Wdr48, Wdr53, Wdr70, Wdr74, Wdr83,
Wfdc21, Whr1, Wnk4, Xab2, Xpc, Xpnpep3, Xpo4, Xpo5, Xrcc1, Xrcc2, Xrcc5, Xrn1, Yars2, Ybey, Yif1a, Yipf2, Yipf3, Yipf4, Yipf6, Yju2, Yju2b, Yme1l1, Yy1, Zbtb14, Zbtb17,
Zbtb26, Zbtb3, Zbtb40, Zbtb45, Zbtb48, Zbtb49, Zbtb5, Zbtb6, Zbtb9, Zc3h13, Zc3h18, Zc3h3, Zc3hc1, Zcchc10, Zcchc17, Zcchc4, Zcrb1, Zdhhc16, Zdhhc3, Zdhhc4, Zdhhc6, Zdhhc7, Zer1, Zfand2a, Zfp105,
Zfp11, Zfp113, Zfp114, Zfp13, Zfp142, Zfp185, Pex1, Zfp263, Zfp266, Zfp276, Zfp35, Zfp367, Zfp384, Zfp426, Zfp507, Zfp513, Zfp526, Zfp560, Zfp598, Zfp623, Zfp64, Zfp646, Zfp668, Zfp770, Zfp830,
Zfpl1, Zfyve26, Zfyve27, Zgpat, Zkscan1, Zkscan5, Zmat2, Zmpste24, Zmym6, Zng1, Znhit1, Znhit3, Znrd2, Zpbp, Zpr1, Zscan12, Zscan26, Zswim1, Zswim3, Zzef1, Zzz3

Gene list: CHiP JARID1A-20064375
Study: PMID:20064375
